Fatigue
Homo sapiens, Harmonizome dataset DisGeNET Gene-Phenotype Associations

A subjective feeling of tiredness characterized by a lack of energy and motivation. (Human Phenotype Ontology, HP_0012378)

Link: https://www.disgenet.org/browser/0/1/0/C0015672
Set type: phenotype
Association: gene-phenotype associations curated from genetic association studies
Measurement: genetic association by data aggregation from genome-wide association and other genetic association studies

Genes (724):
ABCB1, ABCC2, ABCC4, ABCD1, ABL1, ACAD8, ACADM, ACCS, ACE, ACHE, ACLY, ACOT7, ACP5, ACR, ACSM3, ACSS2, ACTBL2, ACTG1, ACTG2, ACTN3, ADA2, ADAM17, ADH5, ADRB1, ADRM1,
AFG3L2, AGK, AGRP, AHSA1, AIF1, AIMP2, AIP, ALAD, ALAS2, ALB, ALDH18A1, AMBP, AMT, AMY1A, AMY1B, AMY1C, ANG, ANGPT1, ANPEP, ANXA11, APCS, APELA, APH1A, APOA2, APOE,
APRT, AQP4, AR, ARID1B, ARMC5, ARNT2, ARR3, ARTN, ASIC3, ATM, ATP13A2, ATP6AP2, ATP7A, ATRX, ATXN1, ATXN2, ATXN3, BCL10, BCL2, BCL6, BCOR, BCR, BCS1L, BDNF, BGLAP,
BID, BIRC3, BLNK, BMPR1A, BRAF, BTK, BTNL2, C1QBP, C1QL1, C3, C4A, C9orf72, CA3, CACNA1F, CAD, CALCR, CALM1, CALM2, CALM3, CALR, CAMKMT, CANT1, CARTPT, CASR, CAT,
CAV3, CBS, CCDC78, CCL11, CCL18, CCL2, CCL5, CCND1, CCNF, CCR1, CD109, CD14, CD27, CD274, CD44, CD46, CD59, CD69, CD79A, CD79B, CDAN1, CDC73, CDH23, CDK13, CDK4,
CDKN2A, CEACAM1, CFAP410, CFD, CFH, CFI, CFP, CHAF1A, CHCHD10, CHMP2B, CHPT1, CHRND, CISH, CLOCK, CNTN3, COL11A2, COL1A1, COL4A1, COL5A1, COL5A2, COL6A2, COMT, COPE, COQ2, CPB1,
CPT1A, CPT2, CRCP, CREB1, CRH, CRIPTO3, CRK, CRP, CRPPA, CS, CSE1L, CSF2, CSF3, CSTA, CTLA4, CTNNB1, CTNNBL1, CTR9, CTSL, CXADR, CXCL10, CXCL13, CXCL8, CXCL9, CYLD,
CYP19A1, DAO, DBH, DBI, DCTN1, DDB2, DESI1, DHDDS, DHFR, DLAT, DLST, DMD, DNAJC5, DNAJC6, DNM1L, DSTN, DUOX2, DUOXA1, DUOXA2, DUSP4, DUT, DYSF, E2F1, EBPL, EEF1A2,
EFEMP1, EGFR, EIF3A, ELANE, ELK3, ELN, ELP1, EPCAM, EPHA4, EPO, EPOR, ERAP1, ERBB2, ERBB4, ERCC2, ERCC3, ERCC4, ERCC5, ESR1, ETFDH, FAAH, FAN1, FAS, FES, FGF23,
FGF8, FGFR1, FH, FHL5, FIG4, FIP1L1, FLVCR1, FOXE1, FOXK1, FOXP1, FTL, FUS, GABPA, GAD1, GAD2, GATA1, GATA2, GBA1, GBA3, GCH1, GCK, GDF15, GDF2, GDNF, GGT1,
GGTLC1, GGTLC3, GH1, GIPC1, GJA1, GLA, GLE1, GLI2, GLT8D1, GNAS, GPER1, GPR101, GPR35, GPT, GRAP2, GRHL3, GRM5, GSN, GSTZ1, HAVCR2, HBA1, HBA2, HCRT, HDAC3, HDAC4,
HESX1, HFE, HLA-A, HLA-B, HLA-DPA1, HLA-DPB1, HLA-DRB1, HMGCL, HNF1A, HNF4A, HNRNPA1, HP, HPGDS, HSD11B2, HSPA4, HSPB1, HSPB2, HSPB3, HTR2A, IDO1, IDS, IDUA, IFI27, IFNA1, IFNA13,
IFNA2, IFNB1, IFNG, IGF1, IGFBP3, IGFBP7, IGH, IGLL1, IKZF1, IL10, IL12A, IL12B, IL12RB1, IL15, IL17F, IL18, IL1A, IL1B, IL1RN, IL2, IL23R, IL36A, IL37, IL6, IL6R,
IMMT, INSR, IRF2BP2, IRF5, ITGA5, ITGAV, IYD, JAK2, JMJD6, JPT1, KCNQ2, KCNQ3, KDR, KIF1B, KIF23, KIT, KLK3, KLK4, KLRC4, KRAS, KRIT1, KRT7, LALBA, LAMC2, LBR,
LEP, LHX3, LHX4, LIPG, LMCD1, LOC102724197, LPA, LRIT1, LRRC8A, LRRK2, LTA, LTBP3, LVRN, MALT1, MAP2K4, MAPK1, MAPK14, MATR3, MAX, MB, MBNL1, MDH2, MEF2C, MEFV, MEN1,
MERTK, MET, MFAP1, MIF, MIP, MLH1, MLH3, MLX, MMACHC, MMADHC, MMEL1, MMP9, MOCOS, MPEG1, MPL, MPZL2, MS4A1, MSH2, MSH6, MST1, MT-CO1, MT-CO2, MT-CO3, MT-ND1, MT-ND4,
MT-ND5, MT-ND6, MT1E, MTHFR, MTMR14, MUC1, MUSK, MYD88, MYH7, NAB2, NABP1, NAGS, NANS, NARS1, NBEAL2, NDUFS4, NEFH, NEK1, NFE2L2, NFKB2, NKX2-1, NKX2-5, NLN, NLRC4, NLRP1,
NLRP3, NMS, NOS1, NOS2, NPM1, NPY1R, NR0B2, NR1I3, NR3C1, NR4A1, NUMA1, OAS2, OPA1, OPN1LW, OPN1SW, OPRD1, OPTN, OTOF, OTX2, P2RX4, P2RX5, P2RY1, P4HB, PADI1, PAEP,
PAH, PAM, PAX8, PDC, PDCD1, PDE11A, PDE8B, PDGFRA, PDIA2, PER3, PFN1, PGC, PHKA2, PHKG2, PIGA, PIGT, PIK3CA, PIK3CB, PIK3CD, PIK3CG, PIK3R1, PIK3R4, PKN1, PLA2G15, PLAU,
PLEC, PML, PMS1, PMS2, PNKD, PNPLA8, PODXL, POLA1, POLDIP2, POLDIP3, POLG, POLG2, POMC, POMGNT1, PON1, PON2, PON3, POTEM, POU1F1, POU2AF1, PPARG, PPARGC1A, PPARGC1B, PPP1R3B, PPP1R3C,
PREPL, PRKAA1, PRKAA2, PRKAB1, PRKACA, PRKAR1A, PRKG1, PRL, PROKR2, PROP1, PRPH, PRRT2, PRTN3, PSTPIP1, PTGDS, PTGS2, PTH, PTN, PTPN11, PTPN22, PTPN3, PTPN5, PTPRR, PTRH1, PXN,
PYCARD, PYGM, QRICH1, RAB11FIP1, RAB3GAP2, RAB40B, RARA, RARRES2, REM1, REST, RET, RNASEL, RNF19A, ROS1, RPE, RPL11, RPL15, RPL18, RPL26, RPL27, RPL35, RPL35A, RPL5, RPS10, RPS15A,
RPS17, RPS19, RPS20, RPS24, RPS26, RPS27, RPS28, RPS29, RPS7, RRM2B, RTCA, RUNX1, RYR1, SCLY, SCN2A, SCN8A, SCNN1A, SCNN1B, SCNN1G, SDHA, SDHAF2, SDHB, SDHC, SDHD, SEMA4A,
SERPINA3, SERPINA6, SERPING1, SESN3, SETX, SFPQ, SGCA, SGCG, SGO1, SH2B3, SHCBP1, SIRT1, SIRT3, SLC11A1, SLC12A3, SLC17A5, SLC18A2, SLC18A3, SLC1A2, SLC25A11, SLC25A26, SLC25A4, SLC26A4, SLC2A10, SLC2A4,
SLC35G1, SLC3A1, SLC40A1, SLC5A5, SLC6A2, SLC6A4, SLC6A8, SLCO1C1, SMCP, SOAT1, SOCS1, SOCS3, SOD1, SOD2, SON, SOSTDC1, SOX2, SOX3, SPARC, SPAST, SPG7, SPIB, SPNS1, SPP1, SPTB,
SPTBN1, SQSTM1, SRM, STAT3, STAT4, STAT5B, STAT6, STEAP3, STS, SYNJ1, TAF15, TAFAZZIN, TAL1, TARDBP, TAT, TBCK, TBK1, TBL1XR1, TBX19, TBXT, TCF3, TCF4, TCHH, TET2, TEX10,
TFR2, TFRC, TG, TGFBR2, TIMELESS, TLR4, TMEM127, TNF, TNFRSF10A, TNFRSF1A, TNFRSF1B, TNFSF13B, TNFSF15, TNMD, TNNC1, TNNI3, TNNT1, TNPO3, TNXB, TP53, TPH1, TPH2, TPO, TRAF7, TREM2,
TRIM13, TRIM55, TRIM63, TRPV1, TSC1, TSC2, TSHB, TSHR, TSPAN31, TSPO, TSR2, TST, TTK, TTN, TTPA, TTR, TUBB6, TWNK, TXN, TYMS, UBAC2, UBQLN2, UGT1A1, UNC13A, UNC80,
USP8, VAPB, VCAM1, VCP, VEGFA, VEGFD, VHL, VIP, VPS13A, WARS2, WAS, WASF1, WDR18, WIPF1, XK, XPA, XPC, XPO1, YAP1, YWHAG, ZBTB16, ZC4H2, ZNF143, ZNF35
